# ABF1 (DNA-binding protein ABF1)

Organism: Saccharomyces cerevisiae
Source: ChIP-Atlas target genes
Method: ChIP-seq peaks within 1 kb of the transcription start site, averaged over public experiments; at most 1,000 genes are listed

Genes ranked by mean peak score (799):
COS5, COS7, YCR108C, VNX1, KRE1, YOL166W-A, AAD15, PAU19, YLR162W, YLR161W, YLR159W, YLR156W, RRT15, PAU16, MRPS18, MCK1, COS3, COS2, RGD2, EMP47, YKR045C, TAO3, SET3, MET18, GMH1,
YFR057W, YFL068W, YER190C-B, SUI1, SLA2, CWC25, YRF1-7, YRF1-6, YRF1-3, COS1, TDA9, ATP18, YPR202W, COS4, PAU8, YRF1-8, YRF1-5, YRF1-1, YML133C, YLR462W, YEL075C, SRN2, CLF1, PRC1, LCB1,
THR4, YIR021W-A, SEC11, DAL81, POM152, YDR338C, FCF1, RAD23, PTR3, CDC14, CCT3, YGR240C-A, PFK1, GIS1, YMR030W-A, ARP9, UTP13, LDB19, GDB1, DPM1, TIM13, QCR9, YBR284W, TCP1, SSH1,
CCT6, SSZ1, YRF1-2, YOR394C-A, YHR218W, YHL049C, YBL111C, RCY1, PRP21, FMP45, ECM25, UPS1, NCE103, IDH1, HCR1, ARP5, YLL066C, YFL064C, YER189W, YAP1801, SOL3, MPC2, STP1, MRPL28, YPR148C,
YKR015C, RIX7, MIC60, IRC19, YNR077C, MSN1, RTG1, MRM1, IME1, HST1, HIS3, FIP1, FBA1, DED1, PIK1, FHL1, YLL067C, PAU9, COS6, YJL225C, YIL177C, SEC72, PAU14, PAU1, GSP1,
GCD7, HXK2, FZF1, STE7, SEC14, DHH1, CTF18, CDC42, MET1, BET3, PRD1, PEX25, MIC10, KRR1, FYV5, CAR1, ADF1, NOP19, GCN5, MHR1, HDA2, YOR192C-B, YKL183C-A, YGL039W, YER138W-A,
YDR210W-B, YDR210W-A, LOT5, FAS1, YPR203W, YHL048C-A, YFL065C, COS8, RRP8, UBP6, NOP53, VOA1, VMA21, NAG1, GSC2, ZIP1, YDJ1, SCS22, RPL32, RPC17, MTQ1, DPP1, YER188C-A, YER158C, BUR6,
SWI3, LAC1, KRE9, CAP1, YJR115W, TDA4, WSC4, OCA5, SPE2, LEU9, GAL11, CFD1, BET1, TRS120, SIZ1, ERG1, ADE8, YSP2, SKP1, RTN1, NEO1, LYS4, DFG10, JJJ2, FMP33,
RPN4, TFA1, SEC18, MAE1, URA7, STI1, PRP8, PMA2, MRPL16, EGD1, BUB3, APL3, YDL012C, RKM3, GRX6, CDS1, YKT6, NHX1, MIA40, GUK1, YCH1, PCT1, ADE3, SEC21, ROM2,
CAF40, ARC18, KAP95, DIC1, RPB7, OPY1, MRP20, RPC25, LTV1, SWI4, LSM4, HRK1, MLS1, DCP2, NAB2, GPG1, RPN8, GPN2, THP3, MSF1, MCM16, SIS2, AIM29, SRB2, NCP1,
ATG45, IRR1, YGR054W, TIF34, NDE1, YMR206W, RSM19, PFK2, MRPS12, ARC35, GET4, GDH2, DDP1, MDM20, BRX1, ATP19, YDL144C, SMX2, SCS3, RPB8, MET13, LPD1, ISU2, ISU1, GNA1,
CCT4, SCD6, IDP2, IDH2, ANT1, RPN5, NOP14, YMR001C-A, MIX17, CDC5, AIM34, HSP10, YHR050W-A, COX6, YTA7, HUA1, FOL2, RRP12, MRPS16, PUT4, CIN1, UBR2, SNF7, NPR1, COS10,
AIF1, UBX2, TRM9, TIF2, TIF1, TAF11, SIP1, KIN2, IOC2, NHP2, GLE1, CWC2, YJU3, YJU2, PPA2, IPP1, BYE1, AUR1, PUT7, YLR278C, ADH3, YET3, BDF2, PAB1, AMK1,
UFD2, TYS1, TFG1, RBS1, PGA2, LSM7, ALF1, RSC1, MRPL8, LAS21, DLS1, COA3, NOC4, ASN2, ASN1, YJR146W, RPS4A, RIM9, HMS2, HEL2, CIA1, AEP1, SPT8, ERG3, RPN1,
RPL8B, RPL7A, RNP1, PHM8, ARB1, RTC4, GIS2, YLL066W-B, UBP10, RRP9, MET5, IML1, YNL115C, SSF2, SOF1, RPC19, EFT2, EFT1, DBP2, ATO3, SLA1, PDR3, LDB7, YDR194W-A, REF2,
MSS116, TRM13, SPR2, SAS5, RPL36B, MDH2, TRX3, RIB1, HEK2, AHC2, SOD1, JEN1, ADO1, PUS2, MRH4, YPR063C, ROX1, FLC2, ACS1, SMC5, SKG3, RPL37A, FCY2, EMG1, YGR117C,
SNA3, RPS23A, RPS22B, INO1, HES1, DFR1, DAS1, SRP1, PET112, NUP170, DPM2, YIL102C, SED1, ACT1, SED4, ATG15, TRM112, SDS24, MET8, FPK1, MRPL4, LSM3, CDC24, YPL229W, DSL1,
CET1, THI4, CNB1, YFR035C, URB1, STF1, RPP1B, QCR6, PHO4, CDC19, ARC19, YHR078W, YHR007C-A, SOD2, NMD2, MCD4, GAT1, FRS2, ERG11, YIP3, PTA1, PKP1, PET20, GVP36, GPI17,
ERV46, VBA2, RPN10, NBL1, AIM46, SWC5, CDC16, SLM4, POP2, ECM33, RHO1, ZEO1, SHR5, MDY2, HXT3, DBP6, YJL068C, UTP18, TRM7, ULP2, BCY1, YDR524C-B, SNX3, SNA2, RBA50,
HAP5, YFR018C, IGD1, ALD6, YIL134C-A, VHS2, RPT5, RPO31, RET1, PTP2, FLX1, SNF6, RIM4, TYE7, GAG1, YLR406C-A, RPL31B, IZH3, MPS1, GOT1, AAT2, LFT1, YMD8, VMA3, RNH201,
PAL1, LAT1, CMD1, CAM1, ALG1, NOG2, ESF2, UME6, MSS4, VTI1, RPS23B, CIK1, YML100W-A, TSL1, TIF6, SPP2, RLF2, DSS4, CUE4, STE20, SHU1, SBP1, PHO2, NSE4, MRP4,
GPR1, YPR158C-C, YPR137C-A, YPL257W-A, YOL103W-A, YML040W, YLR256W-A, YLR227W-A, YLR157C-A, YJR026W, YGR038C-A, YGR027W-A, YER137C-A, YDR365W-B, YDR365W-A, YDR261C-D, YDR261C-C, YAR010C, RPF2, NUP133, ESF1, YGR122W, YGR121W-A, YGL006W-A, TMA20,
PMC1, MEP1, NAT4, MOT3, DFG16, RIF2, MRP7, HRB1, FMP27, CUP9, STE18, MIM1, MDM38, LAG2, HFD1, SMK1, NHP6A, MAK3, YBL044W, GLN1, ECM13, COR1, USV1, MET6, IES5,
YPR158W-A, YOR142W-A, YMR051C, YML045W-A, YGR161C-C, YGR038C-B, YER159C-A, YDR316W-A, YDR098C-B, YDR098C-A, YBR012W-A, SLS1, RRN5, BMH2, FRA1, SFP1, RPS25B, PDR16, NUP2, MDM35, DUS3, DEF1, TUP1, GCN2, CSM1,
SOH1, MAM3, GPD2, GPD1, CWC23, YBR197C, YBR196C-B, YBR196C-A, RPC40, KAE1, DBF20, YSF3, YDR476C, THO2, SYO1, SRV2, SEA4, SCT1, RPS29B, PFY1, JIP4, FMT1, FIN1, EPL1, BUD27,
YRB1, SVL3, PHO85, NTH1, MSC6, KTI12, MPF1, NIF3, EDC1, COP1, COG1, RPS5, CYC1, ANB1, TUB4, SNN1, PRP4, OYE2, MKT1, DMA2, BET2, PAA1, FMP16, FES1, PTM1,
NFU1, PMP2, GTT3, YAT1, DHR2, ORA1, TAF12, PMT2, MRPL44, MRP49, MRE11, MKC7, KKQ8, EMC3, CBT1, YGR067C, RRP7, SRY1, RPO41, MRS3, FUS3, ACH1, TOM71, DMA1, COX23,
ARG1, TSR1, TOM6, TAT2, TAF9, SWI1, RNA1, LRP1, IRC23, IRC15, EMC2, DIS3, BIR1, BCH1, AYT1, SSB2, MER1, LSB5, GRX1, SGT1, RPL43B, NOB1, VPS54, YMR242W-A, YBR219C,
VPS33, VAR1, SPC25, SNF8, RPL20A, RPL18A, PYC2, PKH2, MFA1, LCB5, IZH4, ISC1, HSP60, HAT1, CAC2, ARG7, AFG3, YIL055C, YIL054W, TOS4, GPP1, MED2, ATP16, YCR041W, MATALPHA2,
MATALPHA1, HMLALPHA2, HMLALPHA1, ERP2, ERG10, RRP43, RBK1, COY1, CHO1, REG1, RMD9, MLC1, DNF1, ARC1, YLR159C-A, YLR157C-C, YLR156C-A, YLR154C-H, TOM70, NCS2, IQG1, CIN2, YEH1, PUF3, PGK1,
ADP1, YGL193C, UBA1, TRP3, NDI1, IME4, HOS2, LAG1, HSE1, ELA1, YFL012W, SUP35, PHO8, PHB2, PHB1, PAF1, NAS6, KRE2, IES1, GIP3, DPB3, CWC21, DMO1, VRG4, JHD2,
ATP2, SIT4, PPX1, YJR151W-A, TRM2, SHE10, SAP4, GCN1, TRP2, PTC2, INP52, SUA5, SPO74, PPT1, PCS60, YER034W, LYS21, EDC2, PRM4, VID24, YOR142W-B, YMR050C, YER160C, FAR3
